# CCFSTTG1

Organism: Homo sapiens
Source: Harmonizome dataset DepMap CRISPR Gene Dependency
Set type: cell line
Association: gene-cell line associations by sensitivity of cell line to gene knockdown
Measurement: relative cell proliferation

Genes (399):
FOXF1, E2F7, DEFB119, CPM, GRIN2B, TECPR2, SALL1, TMEM25, MYO9A, B3GALNT2, DLGAP2, GAL3ST2, BCL10, ZC3H7A, SERINC2, KCNK18, IQCF6, TNIP2, PML, OGFOD3, WSCD2, DBF4B, OR4F6, MARCHF1, FLT1,
ERCC5, CRYGB, HABP2, SPATA46, TUBAL3, CDSN, IRX4, DUSP3, SV2B, PLEKHN1, UBALD1, MSL3, RGS17, SAMTOR, SH3GL2, AGBL5, PRLHR, HOXD1, PDGFRB, CNTN3, CALM3, SAP30L, TEX13B, ST14, TMEM51,
KBTBD13, TBX3, OCEL1, GPC4, ADCK5, PDXDC1, GRK6, SMIM20, CXCL6, PIGX, C2CD4B, DCK, SRXN1, ING2, IL23A, RIPOR1, PRSS37, OBSL1, MTFR1L, PGAM2, RGSL1, APLP2, NIPAL1, KNSTRN, NRSN2,
PNKD, DSP, PPP1R3F, ZNF549, PAGE2, CALML6, NICOL1, TRARG1, SYTL2, PHYHIP, FRMD1, TRIO, DRC1, USH1G, OR7E24, PKIB, CAMK2D, CCDC82, SLC19A3, FAM131C, ARHGAP10, IGF2R, HCN4, OR4C11, LGALS3,
EPCIP, RFX8, BICD2, PRSS38, OR8D1, GABRB2, SVOPL, LY6G5C, UMOD, HHATL, TMEM255B, SPINK13, MYDGF, CD82, HLA-DQA2, XTBD1, MIB2, ASAP3, PDE4C, WNT8A, RBPMS2, HSD3B1, ADAM33, MFAP4, AQP2,
GLI3, ASCL4, GPR84, RNF133, SEC11A, MYPOP, MAGEB2, ADGRB1, CLCN6, LHFPL4, FREM3, GPX8, RNFT2, LIX1L, NBEAL1, SLC22A5, DOK4, SZRD1, TNNI1, PATE1, KCNG2, OR10H3, SGSH, RNF222, DHX34,
SNPH, GREB1L, HAGHL, ETNPPL, SEMA3A, SPHK1, C16orf89, H1-3, ADAM8, GIT2, CDC25B, BROX, ITGB3, APBA3, SLC36A3, BTN3A1, SEPTIN8, CCNF, NPTX2, SRMS, ANXA4, MSANTD1, TMLHE, ITGB1, SRSF4,
DMRTB1, UQCC1, FBXO7, IQCH, CIB1, CTAGE1, SHISAL2B, SNX17, EAF2, OR4P4, ANKRD28, DDB2, NFAM1, ZFP1, NAF1, PDIA2, ZSCAN18, FAM162A, KALRN, TAAR5, TMEM235, XYLT1, LINS1, NSUN3, OR1N2,
CPPED1, METRNL, TRIM65, CLDN7, APH1B, OR8B3, SIGLEC15, RRH, NGB, TMEM259, APOB, WDCP, PPIF, ZRANB1, SH2D3A, BCORL1, MAFK, SPATA19, COL17A1, NDUFA5, KLHL36, TCF25, PAK2, CAMK2N2, CNOT11,
CARD10, AMN, TMUB2, SLITRK2, ACTR3B, MYLK2, TBC1D17, HELZ, OXR1, SMIM1, SCNN1A, TLCD3A, SCNN1G, KRT86, ST3GAL1, CCND3, ZFYVE21, PSMA8, PCOLCE2, NRGN, DNAJB12, TUBA1A, DHH, DDX31, DISC1,
MARCHF11, PLCG2, SULT6B1, OR5I1, NDUFA3, SELENOS, LONRF3, ADAMTS9, RNPEP, IFNGR2, ADCY6, EPHX3, MXRA5, SDF4, COL5A3, MMP23B, TMEM128, AQP5, ANGPTL7, CCN4, TPSD1, TLCD3B, ASTN1, GSTT2B, ACOX2,
VWA2, SDC2, AMBRA1, MSS51, WNT3, OR13C4, CACNA1D, COX19, ORM2, CCDC184, ZFYVE28, OR4C15, TSPYL5, ITGA1, IFT46, ADGRG7, DACT1, UNG, CD3E, HELT, SNN, LRRTM2, TMEM52, CETP, DCDC2B,
RNF39, RALGAPA2, HRH2, THAP8, HNRNPAB, ITIH1, TSACC, RBFOX2, ZNF202, ELMO2, TATDN2, COA8, NCMAP, STARD13, FNDC1, ZNF750, SLC38A7, TEX22, TMEM263, PNMA1, ZNF836, PIK3IP1, KIF2C, HOXC8, RABEPK,
OR6K3, MPP2, COA6, FBXO28, RGS3, CCR10, CEMIP, FOXK1, NICN1, JAM3, ENO2, LINGO4, SCRN2, PRAMEF12, SLC13A1, STIM2, MAN2B2, ZNG1A, MYO1E, CT47B1, TPD52L1, MYL2, LGR6, IL6, TPGS1,
GCAT, CCDC28B, S100A14, TNFRSF13C, HLA-DOB, RAB26, ZNF317, TBC1D26, DGUOK, RCC2, METRN, RPL41, CEBPD, FOXQ1, GZMM, PDLIM7, NDUFV1, DKK2, LGALS9C, UBE2A, SPECC1L, ALKBH2, GSTM5, LRCH2, OSM,
TAFA5, L3MBTL1, EVPL, SH3PXD2B, NRXN1, NOS2, SDC1, STH, MS4A14, RTN4R, ATXN7L2, DDX50, TMEM82, LZIC, PEBP1, PLSCR5, SLA, FNDC10, SPA17, CARF, EYA1, C1orf116, ANKK1, LIPF

Link: https://depmap.org/portal/cell_line/ACH-000329
